CTD Gene-Disease Associations
Organism: Homo sapiens
Source: Harmonizome
Disease-gene interactions from manually curated literature

ALG6 (Congenital disorder of glycosylation type 1C)
IHH (Acrocapitofemoral Dysplasia; OMIM mapping confirmed by DO. [SN]. (Human Disease Ontology, DOID_0050604))
DPYD (Neoplasms, Unknown Primary)
ADAMTS2 (Ehlers-Danlos Syndrome, Type VII, Autosomal Recessive)
ADAMTSL2 (GELEOPHYSIC DYSPLASIA 1)
ANIB4 (Aneurysm, Intracranial Berry, 4)
CFLAR (Lymphoma, Extranodal NK-T-Cell)
APOL1 (FOCAL SEGMENTAL GLOMERULOSCLEROSIS 4, SUSCEPTIBILITY TO)
FTL (Hyperferritinemia, hereditary, with congenital cataracts)
SLC29A3 (Histiocytosis with joint contractures and sensorineural deafness)
PTH1R (Eiken Skeletal Dysplasia)
MRXS7 (Mental retardation X-linked syndromic 7)
SCN9A (Chronic Pain; Persistent pain, usually defined as pain that has laster longer than 3 to 6 months. (Human Phenotype Ontology, HP_0012532))
FANCF (FANCONI ANEMIA, COMPLEMENTATION GROUP F)
RAI1 (Smith-Magenis Syndrome; Smith-Magenis syndrome (SMS) is a complex genetic disorder characterized by variable intellectual deficit, sleep disturbance, craniofacial and skeletal anomalies, psychiatric disorders, and speech and motor delay. (Orphanet Rare Disease Ontology, Orphanet_819))
ALX4 (Parietal Foramina 2)
NLGN4X (AUTISM, SUSCEPTIBILITY TO, X-LINKED 2)
MYP8 (Myopia 8)
PTF1A (Diabetes Mellitus, Permanent Neonatal, with Cerebellar Agenesis)
KRT14 (Epidermolysis Bullosa Simplex, Autosomal Recessive)
SPG41 (SPASTIC PARAPLEGIA 41, AUTOSOMAL DOMINANT)
MRT4 (Mental Retardation, Autosomal Recessive 4)
SIX6 (Microphthalmia, Isolated, with Cataract 2)
EKD2 (Episodic Kinesigenic Dyskinesia 2)
BCHE (Sleep Apnea Syndromes)
GJB2 (Knuckle pads, leuconychia and sensorineural deafness)
ACTA2 (Aortic Aneurysm, Familial Thoracic 6)
ALDH5A1 (succinic semialdehyde dehydrogenase deficiency; A gamma-amino butyric acid metabolism disorder that is characterized by a deficiency of succinic semialdehyde dehydrogenase resulting in elevated levels of gamma-hydroxybutyric acid. (Human Disease Ontology, DOID_0060175))
RPGRIP1, RPGR, RDH12, RPE65 (Retinal Dystrophies)
PITX2, PAX6, FOXC1 (AXENFELD-RIEGER SYNDROME, TYPE 1)
